# REACTOME_REGULATION_OF_PTEN_GENE_TRANSCRIPTION

Organism: Mus musculus
Source: MSigDB 2026.2.Mm, Reactome pathways

Regulation of PTEN gene transcription

Members (42):
- Bmi1 (Bmi1 proto-oncogene, polycomb ring finger)
- Cbx2 (chromobox 2)
- Cbx4 (chromobox 4)
- Cbx6 (chromobox 6)
- Cbx8 (chromobox 8)
- Chd3 (chromodomain helicase DNA binding protein 3)
- Chd4 (chromodomain helicase DNA binding protein 4)
- Eed (embryonic ectoderm development)
- Ezh2 (enhancer of zeste 2 polycomb repressive complex 2 subunit)
- Gatad2a (GATA zinc finger domain containing 2A)
- Gatad2b (GATA zinc finger domain containing 2B)
- Hdac1 (histone deacetylase 1)
- Lamtor1 (late endosomal/lysosomal adaptor, MAPK and MTOR activator 1)
- Lamtor2 (late endosomal/lysosomal adaptor, MAPK and MTOR activator 2)
- Lamtor3 (late endosomal/lysosomal adaptor, MAPK and MTOR activator 3)
- Lamtor4 (late endosomal/lysosomal adaptor, MAPK and MTOR activator 4)
- Lamtor5 (late endosomal/lysosomal adaptor, MAPK and MTOR activator 5)
- Maf1 (MAF1 homolog, negative regulator of RNA polymerase III)
- Mbd3 (methyl-CpG binding domain protein 3)
- Mecom (MDS1 and EVI1 complex locus)
- Mlst8 (MTOR associated protein, LST8 homolog (S. cerevisiae))
- Mta1 (metastasis associated 1)
- Mta2 (metastasis-associated gene family, member 2)
- Mta3 (metastasis associated 3)
- Mtor (mechanistic target of rapamycin kinase)
- Phc1 (polyhomeotic 1)
- Phc2 (polyhomeotic 2)
- Phc3 (polyhomeotic 3)
- Rbbp4 (retinoblastoma binding protein 4, chromatin remodeling factor)
- Rbbp7 (retinoblastoma binding protein 7, chromatin remodeling factor)
- Rheb (Ras homolog enriched in brain)
- Ring1 (ring finger protein 1)
- Rnf2 (ring finger protein 2)
- Rptor (regulatory associated protein of MTOR, complex 1)
- Rraga (Ras-related GTP binding A)
- Rragb (Ras-related GTP binding B)
- Rragc (Ras-related GTP binding C)
- Rragd (Ras-related GTP binding D)
- Sall4 (spalt like transcription factor 4)
- Scmh1 (Scm polycomb group homolog 1)
- Slc38a9 (solute carrier family 38, member 9)
- Suz12 (SUZ12 polycomb repressive complex 2 subunit)

Exact source: R-MMU-8943724
